GO term: NADH pyrophosphatase activity
Species: Saccharomyces cerevisiae S288C
Database: Gene Ontology annotations
Description: Catalysis of the reaction: NADH + H2O = AMP + NMNH + 2 H+.
Identifier: GO:0035529
Synonyms: NADH diphosphatase activity; NADH pyrophosphohydrolase activity
Parent terms: is a dinucleotide phosphatase activity
Aspect: molecular function
Evidence codes: EXP inferred from experiment; IBA biological aspect of ancestor; IDA direct assay; IEA electronic annotation; RCA reviewed computational analysis

Genes annotated directly (2):
- FPY1 (flavin adenine dinucleotide pyrophosphatase): enables, IDA PMID:29902190
- NPY1 (NAD(+) diphosphatase): enables, EXP PMID:11361135; IDA (part of NAD+ catabolic process; occurs in peroxisome) PMID:11361135; IBA; IEA; 1 more
